# dilated cardiomyopathy 1G

Organism: Mus musculus
Source: Alliance of Genome Resources disease annotations
Evidence codes: IEA electronic annotation; TAS traceable author statement

A dilated cardiomyopathy that has material basis in mutation in the TTN gene on chromosome 2q31.

Associated genes (1):
- Ttn (titin): implicated, TAS (Ttn<tm1Brge>) PMID:19406126 | implicated via orthology, IEA based on TTN (Hsa)

Identifier: DOID:0110430
Synonyms: CMD1G
Parent terms: is a monogenic disease; is a dilated cardiomyopathy
